GO term: ascospore-type prospore
Species: Nakaseomyces glabratus CBS 138
Database: Gene Ontology annotations
Description: An immature spore undergoing development. The spore usually consists of nucleic acid, prospore membrane(s) that encase the nucleic acid, and ultimately a cell wall that covers the membrane(s). This type of spore is observed in ascospore-forming fungi.
Identifier: GO:0042764
Parent terms: is a intracellular immature spore
Child terms with annotated genes: prospore membrane (15); prospore septin ring (1); ascospore-type prospore nucleus (1)
Aspect: cellular component
Evidence codes: IEA electronic annotation

Genes annotated directly (3):
- CAGL0K03201g: located in, IEA
- PHO85 (cyclin-dependent serine/threonine-protein kinase PHO85): located in, IEA
- CAGL0B03509g: located in, IEA

Further genes annotated to more specific terms (17):
- CAGL0J10450g
- CAGL0I07271g
- ECM33 (Ecm33p)
- CAGL0I02508g
- CAGL0L10472g
- CAGL0E06160g
- CAGL0G06754g
- CAGL0K02761g
- CAGL0F02123g
- CAGL0J08228g
- CAGL0E01001g
- CAGL0K03487g
- GAS5 (1,3-beta-glucanosyltransferase)
- VPS27 (ESCRT-0 subunit protein VPS27)
- ACT1 (actin)
- CAGL0J00605g
- CAGL0C02453g
